NRD1
Homo sapiens, Harmonizome dataset Pathway Commons Protein-Protein Interactions

nardilysin (N-arginine dibasic convertase). This gene encodes a zinc-dependent endopeptidase that cleaves peptide substrates at the N-terminus of arginine residues in dibasic moieties and is a member of the peptidase M16 family. This protein interacts with heparin-binding EGF-like growth factor and plays a role in cell migration and proliferation. Multiple transcript variants encoding different isoforms have been found for this gene. [provided by RefSeq, May 2011] (NCBI Entrez Gene Database, 4898)

Link: http://www.ncbi.nlm.nih.gov/gene/4898
Set type: interacting protein
Association: protein-protein associations from low-throughput or high-throughput protein-protein interaction data
Measurement: association by data aggregation

Genes (855):
KLC1, ALDH1L2, CNTN5, HSD17B4, ABRAXAS2, PFDN2, TRIM28, ATL3, VCP, PTK2B, CBFB, QARS, SLC5A3, WIPF1, PEX5, ALB, GMPS, SDHA, RPS2, CSMD2, SUCLG2, PFDN5, STK3, TOP3A, ABCA9,
GNAI2, AP3B1, PPIP5K2, ACTN4, ATP6V1B2, DNM3, NPTX2, OXR1, ATAD3A, EIF3B, KANK2, HSP90AA4P, CALD1, OGT, PSMA3, SEC23B, HSP90B1, APOE, SEC63, SMARCAL1, PRKAG1, CYFIP2, HNF1A, ACLY, ZNF541,
RPS16, DMAC2L, ZC3H7B, SLC25A13, ATP5F1C, PPP2R2D, ATP1A3, DDX47, PPP2R2C, MED12L, RAD50, ATP2A1, NT5C, SKP1, PHF6, MAST4, ABCD1, PSMD6, DNAJC7, KTN1, DACT1, AKAP11, E2F1, PLOD2, PABPC4,
IL16, RIMS2, MRGBP, EEF2, EPC1, TAF2, RFC4, PHGDH, IDH2, ZNF106, PSMD14, ARG1, ACACB, TMPRSS11A, KIFBP, CARS1, SMTN, HNRNPD, ATP1A1, RPS6KA2, GNAT3, H2BC14, SMARCB1, FKBP8, CCT5,
GNAO1, PSMD11, CSE1L, UBA52, GABRR1, GPATCH4, HEATR3, CNOT3, MIB1, CALCOCO2, SMYD4, SHANK2, BRCC3, RPS6KA3, MYC, TK1, TARS1, ATM, FOXC2, DHX9, PLAA, CACNA1G, IMPDH2, CAMK2D, CCT3,
ATG7, SCRIB, PCBP1, USP15, KIF5C, ATAD3B, PAXX, PAICS, RBM10, CPSF6, CLGN, PRMT1, MYO1F, MCM4, ACTG2, FERMT3, IMMT, TUBB8, COPB1, LARS1, LRRC8C, CFAP91, LBX2, NOMO2, SNRPF,
LIN7C, HBEGF, P3H1, TEX2, ADAMTS20, MAGI1, DNAJB12, BDH2, PDHB, PLEKHH1, TPH1, TRIP13, UFM1, H2AZ1, RFX7, MCF2L2, NONO, MDP1, EP400, FARSB, CPSF2, HSPD1, CDK5RAP2, PDCD2L, XYLT1,
CLSTN1, NAV3, NCOR1, HSP90AB4P, AP1B1, ERLIN2, PSMC6, TUFM, TPP1, ABCA1, BICRA, ANKRD17, MRTFA, ABCB1, MATN4, GNAS, ZNF586, UBA7, RAB11FIP5, MRPS11, TIMM50, HNRNPH1, PDYN, SURF4, MIEN1,
CLU, EEF1B2, PSMD7, TTLL12, MRPS21, LMAN2, COPS2, PLA2G4A, HNRNPM, PML, TSN, PDCD4, FRMD6, ZBTB18, SCCPDH, MIDEAS, FTO, HNF4A, MOB2, ARHGAP4, MRPS22, MYO1E, TDG, PKM, PRR11,
EIF4A3, BABAM1, GALK1, IGF2BP2, THNSL1, CTTN, SULT1A2, RALGAPA1, UBE3C, KALRN, PRKAR1B, PUS1, GYS1, RAG1, TENM2, COPG2, UBA3, COPE, RBM39, ACTN3, GTF3C4, DPM1, EXOSC1, BLM, PPP1CC,
GFER, GARS1, USP36, ATXN10, PPP1R12A, CCT6A, SACS, CTPS1, CFL1, PLIN3, HNRNPC, OGDHL, LUZP1, SART3, SNX19, TUBB6, MRPL41, RUNX2, GNPAT, LARP7, AP4B1, TECR, ATP6V1D, NUP98, SFXN3,
MRPL58, TRABD2A, BAG5, HADHB, ZRANB1, DPYSL2, DLST, SLC7A5, MTRES1, FOSL2, HK1, PSMD2, GNA12, NSF, PSMD3, CCNA2, GRK2, UBC, XKRX, CTPS2, SIPA1L3, IPO7, HIVEP1, AIFM2, PARP4,
CNOT11, PSMC5, SCYL1, DDX51, TRAK1, PADI2, M6PR, ALAD, FAM117B, TNR, ZBTB40, TAF1, GPRASP2, MAP7D1, MCTP2, KIAA0319, IARS1, DPY30, PSMD13, SLC1A5, GEMIN5, CDC34, CAND1, CHAF1B, APEH,
ERGIC3, ANLN, CAPZB, BRD10, NAIP, MAD1L1, DENND6B, VPS35, EIF4G1, UQCRC2, STAT3, TNPO1, PSME3IP1, XPO5, LANCL1, ATAD1, CSNK2A1, ALKBH2, AGPAT5, H3C15, CROCC, COLGALT1, ATAD3C, SNCA, PRG4,
HOXA10, TNFRSF18, DARS1, BABAM2, DYNLRB1, SHE, WDFY3, RPS27L, PDIA6, CAT, ARHGEF7, PARD3, SSU72, CCT8, USP37, HSPA9, ACOT8, RRM1, TNPO2, ACTN2, HARS1, PSMD1, PHF20, FBXW11, VDAC2,
CYFIP1, DUSP15, LGALS7B, IPO5, GFM2, SLC25A12, ILKAP, UIMC1, CLEC11A, VARS1, YARS1, ATP5F1B, MAX, UACA, HIRA, CUL4B, CSNK2A2, KARS1, UBR5, PPP2R3B, ERLIN1, ABRAXAS1, BOLA2, RBFOX2, MRPL22,
UBE2O, SERPINB4, PNKP, PCBP2, CDV3, TMEM131L, AARS1, SH3RF1, AASDHPPT, AGK, EPB41L3, CEP170, SPATA31H1, ATP2A3, RUNX1, DIAPH1, RAD54L2, KMT2A, PPP2R2A, POLR2G, YAF2, MPDZ, NDUFS1, PSMC3, LRPPRC,
CAPZA1, ESYT2, TCOF1, NOMO1, SLC3A2, MTRF1, MAP3K7, ATP2A2, DNM1L, HSPB1, KHSRP, PARP1, BTRC, MRPL44, USP10, UBA1, LGALS1, UBTF, MRPL14, ETV3, F7, TBC1D4, SCFD2, HNRNPR, XRCC4,
PRKDC, DMWD, CNOT10, SARS2, ZC3H18, TUBGCP2, KPNB1, PPA2, PFDN1, EIF4A2, LRRC1, FLNA, ELMO2, EXOC5, TBL1X, PALS1, NDUFB8, MYO10, CDC26, MOB1A, DYNC1I2, FDFT1, H1-1, MUC5AC, CASK,
DDX24, SLX4, EIF4G3, CPNE1, ERP44, KCTD12, GNAI3, HERC2, CCT7, ALDH18A1, POP4, BZW2, DDB1, KIF5B, CARD9, RARS1, RNF138, KRT79, SLC25A10, GNA13, HOXC9, DIRAS2, BPTF, UQCRFS1, PABPC1,
LOX, DEPDC7, FASTKD1, COPB2, MYH9, CAPN2, COPG1, CANX, RBBP4, GNAL, MAP1A, SBNO2, ZFHX3, COBLL1, FZR1, EFTUD2, CSTF3, HDAC3, PABPC3, PPP1CB, RANGAP1, SUN2, TFAP4, BAHCC1, CTBP1,
ZNF354B, TSLIG1, RPS15, FZD10, TWNK, DNAJA1, AHCYL2, MRPS31, NUCLEOLIN, TUBAL3, HIVEP2, CCT2, LCN12, ZNF740, SAMD9L, OBSL1, NFIL3, IDH1, ST6GALNAC6, CNOT4, SEC11C, PPP2CB, DHX15, SYNCRIP, KIF12,
MARS1, FAF2, NUP188, PLK1, SF3A1, CSF1, SLX1B, MICU1, DYNC1LI1, OTULINL, MCM6, GSK3B, XPO7, PRPF31, PLS3, DNAJC9, CEP55, ATP1A2, KLF10, MRPL9, SDF4, DNAH8, CWC15, HADHA, EIF3F,
GPN3, POLG, GADD45GIP1, PSMC4, OLA1, KDM1A, TMPO, ZWILCH, KCNG3, PRKACA, PDS5B, CTR9, EEF1D, AJAP1, BARD1, CPT1A, PFKL, CLPX, USP47, CHI3L1, SUGT1, OPHN1, TRPM1, PDLIM4, LIMS1,
SMARCA5, XRCC6, CDC42EP1, CSNK2B, AFG3L2, SH3BP1, ARFGAP1, MUC3A, CYRIA, C4A, DNM1, NCAPG, TXN, PARK7, WDR77, NCKAP1L, EHHADH, IKBKB, NPR1, SETX, DNAJA2, CAVIN3, MRPL15, DHCR7, STXBP2,
GART, PRRC2A, TNS2, MSH2, PSMD12, CYBA, HAT1, CYP2U1, IL1B, XPO1, PRMT5, CYRIB, H2AC4, PPP1CA, RNPEP, POLR3A, ACOT11, H3-3A, LCP1, SART1, CENPV, PIN1, ELAC2, GFPT2, PDCD6IP,
TRRAP, CSDE1, SYNE1, ARID4B, DNM2, USP48, GRK3, ATP5PO, FASN, QPCTL, NUDC, NAE1, GFPT1, RPS6KA1, BRWD1, DHCR24, SRPRA, PDHA2, AP2B1, CNN3, CUL1, MRPS16, HIKESHI, WDR48, MEPCE,
ARIH1, XPOT, EEF1G, MRPL23, NPC1L1, ACTG1, PFKP, CAP1, HCFC1, YTHDC2, POLD1, IKBIP, MAPK1, ZNF282, IPO8, BUB3, RANBP9, TUBA4A, PTBP1, ZMPSTE24, PITX2, MAGEB10, LPCAT2, RABGGTB, PPP3CA,
ZNF703, GPR158, SGO2, ADK, DOCK8, SLC25A24, PPP2CA, SMC6, EIF5B, PRKACB, PPT1, LRP1B, TUBB4A, MYO18A, RNH1, EIF4A1, ITGB2, ALDH2, SNRPD2, ITGAL, PGD, TUBB1, SQOR, RRBP1, EIF3H,
MOGS, ACACA, CKAP4, AHNAK, RBFA, ATP2B4, ATP4A, MTA2, CDC25B, RRP1B, ETV6, EIF3D, SERPINB8, KIF20B, KIF5A, DHX58, NEURL4, ALPK3, WASHC5, CLTC, PPM1G, ARID5B, POMC, TBL2, CUL4A,
AHCY, SDE2, XPO4, CORO7, ATP2B1, NT5C2, CCM2L, PFAS, MCM2, IQGAP1, AHNAK2, INSM1, OBSCN, RPRD2, ESYT1, UBA5, KHDRBS1, PSMC1, CHEK1, XRCC5, TUBB3, BAG6, PDHA1, PRKCD, NIBAN1,
RPLP0, HSP90AB1, GFM1, HSP90AB2P, FRMPD4, H1-0, BUB1, CDK1, ARHGEF2, LPCAT1, ELFN1, ATP2B2, HOXB5, RPL26L1, NOP53, RPP30, SERPINH1, ACTC1, DCTN2, MFHAS1, ATP2B3, SCAMP3, NCOR2, COPS4, DENND3,
OTUD4, ABRA, ACTN1, MAP3K1, TUBGCP3, PLOD1, NUP93, IKBKG, C11orf58, HSP90AA2P, COPA, HCFC2, IPO9, HOXB9, PLS1, AIMP1, ATP1A4, ZZEF1, NCSTN, NDUFB4, DIP2B, BORA, NSUN2, ERBIN, DYNC1LI2,
MTIF3, CDC25A, PALD1, ADNP, FANCM, BTF3L4, MAP3K5, TRAP1, PREX2, KEAP1, FAR1, PSMD5, FN1, SUCLG1, MYO1D, ATP6V1A, APC, JUN, AGPAT1, OPLAH, HSP90AA1, GPHN, DDOST, RPS21, OGDH,
PRR4, CDC37, NEK9, ATP6V1H, TP53
